GO term: structural constituent of presynaptic active zone
Species: Homo sapiens
Database: Gene Ontology annotations
Description: The action of a molecule that contributes to the structural integrity of a presynaptic active zone.
Identifier: GO:0098882
Synonyms: structural constituent of active zone
Parent terms: is a structural constituent of synapse
Aspect: molecular function
Evidence codes: IBA biological aspect of ancestor; IEA electronic annotation

Genes annotated directly (2):
- BSN (bassoon presynaptic cytomatrix protein): enables, IBA; IEA
- PCLO (piccolo presynaptic cytomatrix protein): enables, IBA; IEA

Genes annotated directly: enables, IBA (5):
- RIMS2 (regulating synaptic membrane exocytosis 2)
- RIMS3 (regulating synaptic membrane exocytosis 3)
- ERC2 (ELKS/RAB6-interacting/CAST family member 2)
- ERC1 (ELKS/RAB6-interacting/CAST family member 1)
- RIMS1 (regulating synaptic membrane exocytosis 1)
